cellular response to superoxide (GO:0071451)
Caenorhabditis elegans, WormEnrichr library GO Biological Process GeneRIF Predicted zscore

Set type: genes predicted for the term from their co-expression with genes already linked to it

Genes (200):
aat-5, abts-3, acy-3, aex-6, aldo-1, ampd-1, arrd-17, asg-2, atgp-1, C03H5.6, C18B2.3, C24A3.2, C26D10.6, C35C5.10, C46G7.2, C49A1.10, C54D10.3, cah-3, cal-2, cal-4, camt-1, ccb-1, cdk-14, cdka-1, ceh-18,
cex-2, cha-1, ckr-2, cor-1, cpna-5, daf-5, dgk-5, DH11.5, dlk-1, dmsr-1, dmsr-8, dop-1, dop-5, dyn-1, eat-4, egl-10, egl-8, F07H5.4, F10E7.9, F21D12.3, F32B5.6, F32B5.7, F37A8.5, F39H12.3, F40A3.1,
F40A3.6, F47B8.2, F55A11.6, F58H1.7, faxc-2, fbxl-1, fbxl-4, flp-13, flp-18, flp-6, flp-7, gar-2, gas-1, gbb-1, gbb-2, glb-11, glb-13, glb-20, glb-24, glb-25, got-1.2, gpa-7, gpcp-1, gpd-2, gpd-3,
gst-36, gta-1, gyg-1, H01G02.3, H10E21.5, hsp-25, ida-1, idhg-2, ilcr-1, inx-1, jip-1, jph-1, K02D10.1, K03A11.5, K05C4.2, K09E9.4, kcc-2, kcnl-1, kin-1, kin-2, klp-4, kvs-3, ldh-1, lec-3, lev-10,
lgc-39, lgc-50, lim-9, lin-18, lron-3, madf-9, marc-5, mef-2, mfsd-6, mif-2, mlc-1, mlc-2, mmad-1, mpz-1, ncs-2, ncx-4, nep-11, nep-21, nep-26, nhr-40, nkb-1, nkb-3, nlp-1, nlp-13, nlp-14,
nlp-18, nlp-3, nlp-55, nlp-8, nrsn-1, nrx-1, nssp-60, nssp-70, pbo-1, pck-1, pde-1, pde-3, pde-4, pde-6, pdf-2, pdfr-1, pitp-1, ptl-1, pxl-1, R07G3.8, R13H4.5, rab-3, ras-1, ras-2, rbf-1,
rgs-6, rig-6, rpy-1, rskn-2, saeg-1, seb-3, sem-4, sfxn-5, sipa-1, sir-2.2, slo-2, snf-3, soc-2, sup-1, T01E8.1, T07F12.4, T12A7.2, T13H5.1, T22F7.4, T28D6.4, tax-6, tns-1, tom-1, tpa-1, tpi-1,
trak-1, tric-1B.1, trk-1, twk-7, unc-1, unc-103, unc-13, unc-14, unc-18, unc-36, unc-43, unc-49, unc-58, unc-64, unc-7, unc-9, VM106R.1, xbx-5, Y43E12A.2, ZC581.9, zig-12, ZK265.7, ZK470.2, ZK809.8, zyx-1
